GO term: steryl-beta-glucosidase activity
Species: Gallus gallus
Database: Gene Ontology annotations
Description: Catalysis of the reaction: cholesteryl-beta-D-glucoside + H2O = D-glucose + cholesterol.
Identifier: GO:0050295
Synonyms: steryl-b-glucosidase activity
Parent terms: is a beta-glucosidase activity
Aspect: molecular function
Evidence codes: IEA electronic annotation

Genes annotated directly (1):
- GBA2 (glucosylceramidase beta 2): enables, IEA
